MBD6 (methyl-CpG binding domain protein 6)
Homo sapiens, ChEA3 tissue library, heart

Content: genes co-expressed with the factor in samples of this tissue

Co-expressed genes (300):
ATN1 PRR14 TJAP1 TBC1D13 BICRA LRCH4 PPIL2 RANBP10 GSK3A CPSF7 TMEM94 KMT2B CLASRP INPP5E MAP2K7 SETD1A MLLT1 SYVN1 PTPN23 ATP6V0C ARHGAP1 HNRNPUL2 CCDC97 PAF1 ANAPC2
ARAF STARD3 SLC35A4 TMEM198B LENG8 CHERP REXO1 INTS11 CAPNS1 BAP1 INO80E NPEPL1 SMPD4 AGPAT1 AUP1 GDI1 TMEM222 SH2B1 TBC1D17 TAF1C ACTR1B TESK1 CTDSP1 FHIP1B DMAP1
CAPZB MED15 TCEA2 POLL RNF167 FBRSL1 ZNF362 COQ4 CRTC1 RXRB GIGYF1 MBD1 FAM193B ARHGEF1 CSNK1D GIT1 ZNF276 FAM229A COASY RAB11B RING1 PIAS3 SCAF1 SZRD1 TMEM175
STRADA FAM234A FIZ1 ZC3H3 TMEM8B MED24 PCGF2 ACAP3 GORASP1 MED25 TAB1 VAMP2 INPPL1 RAB7A ASCC2 CNOT3 INTS15 GLYR1 ATP6AP1 ZDHHC8 RNF31 NKIRAS2 NDOR1 PCIF1 DPH7
MARK2 ERF AGAP3 IFFO1 ZBTB48 MGRN1 TNPO2 FAM50A ZNF580 TECR CLK2 BANF1 STX16 RTL8A PPDPF CIC LCAT NAXD CXXC1 GRIPAP1 CLPTM1 RFX1 DENND4B PACS2 VPS39
VPS28 RELA RAB5B PGAP3 HDAC7 DTX3 ZNF213 JUP OXA1L RAB11FIP3 ARF1 HEXD RGL2 USP20 UCK1 TTC31 ARHGEF17 ERAL1 SCAMP2 UBTF GPS1 MANBAL UCKL1 ADIPOR2 TBC1D10B
CDK11B SIN3B SRF YJU2B CTBP1 ZFTRAF1 PQBP1 MRPL43 ZFPL1 ANO8 DXO PACSIN2 MAPK8IP3 C11orf68 ZNF777 NELFCD PXN ARRDC1 KLHDC4 ACTR1A RAI1 CDC37 PPOX ASPSCR1 B4GALT3
PRKD2 CCDC22 CENPT TATDN2 KAT2A DDX51 TEAD3 PLXNB1 ATG4B TYK2 MAPK3 TMEM63B COPS6 ZNF76 SGTA ASIC3 RABL6 TPD52L2 SGSM3 RAB40C URM1 UBL7 UNK HDAC10 ZFAND2B
PRR12 MT-CO1 PSMC5 WASH2P TMEM86B RRAGA FOXP4 SPPL3 TUBG2 GLI4 DYNLRB1 GNB2 LSM14B ULK3 PHF2 BAG6 IGHMBP2 PILRB EVL POM121 SLC2A4RG OSBPL7 SAT2 CDK5RAP3 RANBP3
SF1 TNFRSF25 CCDC154 WRAP73 USP4 PIGT CHKB MAP2K2 ZER1 PACS1 MTHFSD GAK PHF1 USF2 ATP5MC2 SPATA2 AP2A2 TRIM3 CDIP1 AGER UBALD1 TRAPPC14 RAPGEFL1 ARHGAP23 RTL8C
ZNF865 DNAJC11 PFDN1 DPM2 MRFAP1 RALGDS CTDSP2 VPS26B WDR83OS TRMT2A COMMD7 RHOT2 TECPR1 PRPF40B NELFB LDB1 LTB4R KDM6B MPND CMTR1 ARAP3 TAF4 HECTD3 SNAPC4 SRP68
NFYC TAFAZZIN STK11IP MT-CO2 SCAMP3 CDIPT PTOV1 BLCAP NPDC1 STX4 DCTN3 EXOC3 SLC25A28 APH1A CLCN7 SELENOO REPIN1 DUS1L RUSF1 SSU72 TOP3B SORBS3 DCAF15 PIP5K1C POLDIP3
